Organism: Mus musculus
Source: miEAA, miRTarBase mature

microRNAs (4):
mmu-miR-1912-3p, mmu-miR-19b-3p, mmu-miR-425-5p, mmu-miR-543-3p

microRNA set: Caprin1
